White adipocyte, Adipose tissue
Homo sapiens, CellMarker 2.0

Cell Ontology: CL:0000448
Papers: Single cell transcriptomics identifies a unique adipose lineage cell population that regulates bone marrow environment. eLife 2020 (PMID 32286228)
Tissue: Adipose tissue
Condition: normal

Marker genes (3):
- LEP (leptin): experiment (PMID 32286228)
- HOXC9 (homeobox C9): experiment (PMID 32286228)
- HOXC8 (homeobox C8): experiment (PMID 32286228)
